Organism: Homo sapiens
Source: miEAA, miRPathDB GO Molecular function mature

microRNAs (12):
- hsa-miR-106a-5p
- hsa-miR-374c-3p
- hsa-miR-200b-5p
- hsa-miR-4796-3p
- hsa-miR-33a-5p
- hsa-miR-490-5p
- hsa-miR-200a-3p
- hsa-miR-200a-5p
- hsa-miR-4727-3p
- hsa-let-7a-2-3p
- hsa-let-7g-3p
- hsa-miR-34a-5p

microRNA set: DNA binding bending
